phospholipase A2 activity (GO:0004623)
Mus musculus, miEAA, GO Annotations indirect mature

microRNAs (28):
- mmu-miR-10a-5p
- mmu-miR-10b-5p
- mmu-miR-1195
- mmu-miR-1199-5p
- mmu-miR-124-3p
- mmu-miR-1960
- mmu-miR-223-3p
- mmu-miR-298-5p
- mmu-miR-3066-5p
- mmu-miR-3082-5p
- mmu-miR-3089-5p
- mmu-miR-3105-5p
- mmu-miR-339-5p
- mmu-miR-3473c
- mmu-miR-3473d
- mmu-miR-376c-3p
- mmu-miR-453
- mmu-miR-466b-3p
- mmu-miR-466c-3p
- mmu-miR-466l-3p
- mmu-miR-466p-3p
- mmu-miR-665-3p
- mmu-miR-674-5p
- mmu-miR-706
- mmu-miR-709
- mmu-miR-741-3p
- mmu-miR-804
- mmu-miR-876-5p
